Organism: Mus musculus
Source: NCI-Nature Pathway Interaction Database, Enrichment Map gene sets
Note: members projected from human orthologs

Genes (44):
- Abr (active BCR-related gene)
- Akap13 (A kinase anchor protein 13)
- Arap1 (ArfGAP with RhoGAP domain, ankyrin repeat and PH domain 1)
- Arap3 (ArfGAP with RhoGAP domain, ankyrin repeat and PH domain 3)
- Arhgap35 (Rho GTPase activating protein 35)
- Arhgap4 (Rho GTPase activating protein 4)
- Arhgap5 (Rho GTPase activating protein 5)
- Arhgap6 (Rho GTPase activating protein 6)
- Arhgap8 (Rho GTPase activating protein 8)
- Arhgap9 (Rho GTPase activating protein 9)
- Arhgdia (Rho GDP dissociation inhibitor alpha)
- Arhgdib (Rho, GDP dissociation inhibitor beta)
- Arhgdig (Rho GDP dissociation inhibitor gamma)
- Arhgef1 (Rho guanine nucleotide exchange factor 1)
- Arhgef10 (Rho guanine nucleotide exchange factor 10)
- Arhgef10l (Rho guanine nucleotide exchange factor 10-like)
- Arhgef11 (Rho guanine nucleotide exchange factor 11)
- Arhgef12 (Rho guanine nucleotide exchange factor 12)
- Arhgef15 (Rho guanine nucleotide exchange factor 15)
- Arhgef17 (Rho guanine nucleotide exchange factor 17)
- Arhgef18 (Rho/Rac guanine nucleotide exchange factor 18)
- Arhgef2 (Rho/Rac guanine nucleotide exchange factor 2)
- Arhgef25 (Rho guanine nucleotide exchange factor 25)
- Arhgef28 (Rho guanine nucleotide exchange factor 28)
- Arhgef3 (Rho guanine nucleotide exchange factor 3)
- Bcr (BCR activator of RhoGEF and GTPase)
- Cdkn1b (cyclin dependent kinase inhibitor 1B)
- Def6 (differentially expressed in FDCP 6)
- Dlc1 (deleted in liver cancer 1)
- Ect2 (epithelial cell transforming 2)
- Farp1 (FERM, ARH/RhoGEF and pleckstrin domain protein 1)
- Mcf2 (mcf.2 transforming sequence)
- Mcf2l (mcf.2 transforming sequence-like)
- Myo9b (myosin IXb)
- Net1 (neuroepithelial cell transforming gene 1)
- Ngef (neuronal guanine nucleotide exchange factor)
- Ophn1 (oligophrenin 1)
- Plekhg6 (pleckstrin homology and RhoGEF domain containing G6)
- Rhoa (ras homolog family member A)
- Srgap1 (SLIT-ROBO Rho GTPase activating protein 1)
- Trio (triple functional domain (PTPRF interacting))
- Vav1 (vav guanine nucleotide exchange factor 1)
- Vav2 (vav guanine nucleotide exchange factor 2)
- Vav3 (vav guanine nucleotide exchange factor 3)

Pathway: Regulation of RhoA activity
